# determination of bilateral symmetry

Organism: Danio rerio
Source: ZFIN single-gene phenotypes, by affected structure or process
Aspect: biological process
Further genes annotated only to more specific terms: 494

The establishment of an organism's body plan or part of an organism with respect to a single longitudinal plane. The pattern can either be symmetric, such that the halves are mirror images, or asymmetric where the pattern deviates from this symmetry.

Genes whose perturbation gives this phenotype (1):
- si:ch211-185a18.2 (si:ch211-185a18.2): (decreased process quality) si:ch211-185a18.2<i264/+>; si:ch211-185a18.2<i265>; si:ch211-185a18.2<i262/+> ZDB-PUB-111114-3; (decreased process quality) si:ch211-185a18.2<i265>; si:ch211-185a18.2<i262/+> ZDB-PUB-111114-3

Identifier: GO:0009855
Synonyms: determination of bilateral asymmetry
Parent terms: is a specification of symmetry
Child terms with annotated genes: determination of left/right symmetry (493); determination of dorsal/ventral asymmetry (2)
